Organism: Homo sapiens
Source: Harmonizome dataset CCLE Cell Line Gene Expression Profiles
Set type: cell line
Association: gene-cell line associations by differential expression of gene across cell lines
Measurement: gene expression by microarray

High expression (232):
NIPSNAP2, CCT6A, TUSC3, FPR2, E2F3, CHCHD2, EGFR, MRPS17, PLK3, PSPH, FPR1, PARS2, GLOD4, SEC61G, ULBP2, IL23A, RLN2, YIPF1, LANCL2, ZNF713, LMBRD1, PACC1, SUMF2, PPCS, NDC1,
TMEM53, NARS1, CCDC152, TTC22, PGM2, ERMP1, TMEM59, STK3, FNDC4, PRPF8, STAMBP, VPS4B, HTR2C, IER3IP1, SSUH2, SLC39A11, LINC00525, MORN3, SNX14, PITPNA, ULK2, NSUN4, SERPINB7, TMX3, LAMP2,
RMC1, CCDC68, PTPRF, NFE2L3, TSPAN6, TREM1, SLC30A6, AIG1, C6orf15, SSX3, ERLEC1, PRRG1, SPANXA2-OT1, SPATA17, LOC100505478, ATP6V0B, NUP155, PMAIP1, DPY19L4, ATAD1, TM2D1, HHAT, PSME4, TMPRSS11E, HAUS6,
MRM3, BTBD8, SSX5, CHMP5, KIF2C, DBIL5P, ACOXL, PIK3C3, SOX4, BOD1L1, AK3, BEST4, KIF3C, UFL1, TMEM156, KRT83, KLHL5, ATL2, UBE2D1, TMEM33, DENND4C, FAM20B, LMBR1L, CASC15, EXOC1,
CDKAL1, ATPAF1, MED8, ADAMTS18, PLGRKT, DMAC1, SH3BGRL2, PRSS3P2, HAS1, PRSS1, PKIB, SERTAD4, PAQR3, SLC2A12, MIB1, KDSR, STRN, CRK, EFCAB14, CLDN4, TXNDC12, ZDHHC13, UBD, SLC30A9, NEDD4L,
C3orf52, ZUP1, ANOS1, CFLAR-AS1, SLC39A12, SSPN, TOR1AIP2, LINC00184, FNBP1L, CMPK1, PROM1, KCMF1, DCBLD1, ELOVL4, FLJ23867, INPP5K, POLI, PPP1CB, TSG101, OCIAD2, PKD1L2, SERINC1, HSD11B1, HACD3, GABRA3,
GPN1, TM9SF3, FANK1, ZNF165, LOC100506098, RANBP6, APP, IGSF8, ZNF252P-AS1, HS3ST2, PLPP6, KDM4A, NEBL, RICTOR, LMAN1, PPIH, HSPA1B, LINC00113, LRRC42, ATP11C, LSAMP-AS1, CDC37L1, FAM201A, PGM2L1, LINC00460,
MKNK1, KIF2A, IL1RAP, AFAP1, PCGF3, SERTAD4-AS1, HIVEP2, SWT1, CRCT1, LOC100507316, FPR3, CST5, USP33, CMTM6, TLCD2, MEI1, PLAUR, PUM3, ZBED11, SMYD4, WDR45B, MORN4, SMAP1, PIGA, ARHGAP42,
HACE1, RIOK3, EREG, EWSAT1, LGALS14, ACTA1, TMEM68, FIG4, KRT12, CST4, KLHDC4, PON1, TMEM231, CD274, TTK, NEXN-AS1, ZMYND12, SRD5A1, REPS2, APOL6, GAA, LIPG, TTC29, MYO6, MYH16,
GANAB, ERICH5, ATP6AP2, ZNF836, SLC35D4, ENTPD3, BRD10

Low expression (368):
SLC71A2, FAM120A, PI4KB, STX18, ACTRT2, ZFPM1, CRYBB2, MRPS9, NADK, LRFN2, PHF2, NEFH, NIPA1, SEC22B, MICOS10, FXN, APCS, DPH5, PHYKPL, TSNAXIP1, USP48, ZCWPW2, FAM120AOS, FLCN, ZBTB40,
NOL9, PTPDC1, TRIM54, PCK1, DNAJC30, MTPAP, XPO6, THRAP3, SERF2, ATP4B, RPRD2, PAPOLB, PHPT1, CYP2B6, INTS10, OSGEP, PABIR1, CYP1B1-AS1, FAM53C, CHTOP, LDHC, SLC71A1, EBF4, MZT2B, ENSA,
ZC3H11D, RCBTB2, NFIC, ATP5PB, IFNA1, MAG, HP1BP3, FKBP15, CREBBP, TSPAN31, HIF1A, LOC100505978, FBXO44, FSCB, EIF4G3, TMEM250, ZNF169, TMEM131, POLR1A, SMIM43, ZNF467, TP53BP1, ZNF37A, SFT2D2, SAFB2,
SPTAN1, GMPPA, GALNT17, JMJD4, PRMT8, APEX1, CDCA7L, QTRT1, IKZF5, TOMM7, FASN, FARS2, PRDX5, WARS2, NCOA5, CDC42, DCAF6, TRMO, MSI2, KRI1, RDH13, JOSD2, ARHGAP6, MAT2A, CHD1L,
TUBA4B, L3MBTL2, CDAN1, PFKFB3, AKAP8, CYB5D1, MON1A, SNAPIN, HSPB9, ANKRD54, TRPM1, LINC00342, KPLCE, KLF13, ATP10A, MTERF4, CCDC97, LRRN2, TRAPPC5, RFXANK, YTHDC2, WDR91, TRAK2, CFAP100, MMRN1,
ADAT3, WFDC10B, PPP6R2, DNAJC11, ABCA12, RAPGEF6, MYT1L, LOC283038, NDUFA6, NUDT16L1, DIPK2A, POLR3H, TMX1, RB1, ZNF423, ZNF324B, ATP5MC1, CTDSP1, PHC3, MPHOSPH9, PANK3, CYB561D2, LINC00092, POLR2E, WRAP53,
LOC284661, DDX17, GFOD3P, GET3, CASP12, STAG1, SPATA18, CLN8, SLC25A45, MRPL32, ABCC5, HCN2, SNRNP25, LPCAT3, FARP2, SIVA1, PMVK, KIF19, KIAA0825, SSNA1, RIOK2, FAM114A2, ZNF483, DHDDS, ZIC4,
ESPN, TMEM177, NKX2-5, SCO2, DDI1, THTPA, SH3TC1, LOC100505985, NMD3, FLG2, GLE1, MAP2K7, TIGD5, MCAT, IWS1, KIF26B, SLC16A8, SUGP1, NFASC, TRIM41, GPATCH3, RTCA, SRRT, PLAC8L1, IL18R1,
SRPRB, LHX4, SGF29, OAT, RGS11, LOC100507403, PFAS, AACSP1, RASA3, COX7A1, MSTN, RMST, HAUS2, KIAA0513, FFAR4, SFXN1, CACNA1F, ERICH1, SLC25A12, SLC25A20, E4F1, SLC26A8, RNF187, SLC5A1, OPA3,
PHF23, MRPL20, DMGDH, ZFP91, RNF7, RBM5, ETFB, ATP5MC3, MNMIP1, ABL1, HAUS8, ARNT, PRRT3, SPEN, B3GALT6, PKMYT1, ATP5F1D, DPT, TYK2, BPIFB1, INO80, ILKAP, PPIP5K1, QSOX2, UBN1,
STK25, NDUFB1, ALLC, ADCY10, ANKS1B, EHMT1, PCCB, GTF2I, HOXC8, IKBIP, CEP104, TDRD1, WIZ, FAM131A, ALG14, CUX1, RUFY1, CD7, PRUNE1, SRM, CNOT4, INTS3, PER2, SPATA19, SYT9,
DDX39A, BCS1L, PGGT1B, TUBGCP5, DHFR2, NFYC, FZR1, SWSAP1, PPP1R7, IP6K1, FGF9, FOXRED2, AGXT, GBA3, HIGD2A, FERRY3, ZC3H7A, LOC100130856, KIF5B, SREK1, RAB9BP1, CUL4A, IZUMO2, GABRD, PABPC4,
SOX18, EDARADD, TXN2, NAA60, NDUFS7, DRD1, MTOR, CD300C, IPO9, UBIAD1, LARP1, MAML1, RBM45, SRSF5, ENO1, HERC2, MUL1, CSNK1A1, CLEC4D, KCNA5, RPP14, IFNAR1, SPMAP2, PLIN4, PDHB,
RAB8A, SPEM2, NPY2R, EEF2K, GATA5, ZHX3, PRP4K, CIRBP-AS1, ARL2BP, METTL13, ZNF558, TIMM44, TUBGCP6, ATP6V0A1, DESI1, ZNF688, ECEL1, WDR82, LYRM4, LINC01547, PRIMA1, PRIM2, RBMY3AP, NHEJ1, GMPPB,
SAGE1, LINC01816, MYADM, ERCC1, SLX4, ALDH4A1, BRD4, ZZEF1, WDR18, ZDHHC15, FLJ13224, ZNF747, ZNF438, NDUFA13, AXIN2, GLRX3, NCK1, GADD45GIP1

Gene list: UBLC1
cell line derived from urinary_tract (Cancer Cell Line Encyclopedia)
